ZSCAN25
Homo sapiens, miEAA, miRTarBase mature

microRNAs (48):
- hsa-miR-3188
- hsa-miR-6811-5p
- hsa-miR-4741
- hsa-miR-4640-3p
- hsa-miR-596
- hsa-miR-3651
- hsa-miR-3620-5p
- hsa-miR-6829-5p
- hsa-miR-3605-5p
- hsa-miR-5001-5p
- hsa-miR-4293
- hsa-miR-1245b-3p
- hsa-miR-6847-5p
- hsa-miR-4438
- hsa-miR-627-3p
- hsa-miR-4722-5p
- hsa-miR-873-5p
- hsa-miR-762
- hsa-miR-6511b-5p
- hsa-miR-7151-3p
- hsa-miR-484
- hsa-miR-1185-5p
- hsa-miR-5092
- hsa-miR-184
- hsa-miR-4675
- hsa-miR-4498
- hsa-miR-4804-5p
- hsa-miR-1587
- hsa-miR-4492
- hsa-miR-4271
- hsa-miR-148a-5p
- hsa-miR-374c-3p
- hsa-miR-4251
- hsa-miR-5683
- hsa-miR-3679-5p
- hsa-miR-4725-3p
- hsa-miR-877-5p
- hsa-miR-4303
- hsa-miR-6516-5p
- hsa-miR-6866-5p
- hsa-miR-1286
- hsa-miR-6761-5p
- hsa-miR-4656
- hsa-miR-3119
- hsa-miR-4524a-3p
- hsa-miR-6780b-5p
- hsa-miR-4329
- hsa-miR-4762-3p
